Organism: Homo sapiens
Source: GTRD 20.06 (part 5 of 6)
Method: at least one ChIP-seq meta-cluster of the factor in the promoter, -1000 to +100 bp from the transcription start site

Bound genes, continued:
OPTN, OR7E14P, ORAI1, ORAI2, ORAI3, ORC1, ORC2, ORC3, ORC4, ORC5, ORC6, ORMDL1, ORMDL2, ORMDL3, OS9, OSBP, OSBP2, OSBPL10, OSBPL11, OSBPL1A, OSBPL3, OSBPL5, OSBPL6, OSBPL8, OSBPL9,
OSCP1, OSER1, OSER1-DT, OSGEP, OSGEPL1, OSGIN1, OSGIN2, OSM, OSMR, OSR2, OST4, OSTC, OSTF1, OSTM1, OTOP2, OTUB1, OTUB2, OTUD1, OTUD3, OTUD4, OTUD5, OTUD6B, OTUD6B-AS1, OTUD7A, OTUD7B,
OTULIN, OTULIN-DT, OTULINL, OTX1, OVCA2, OVOL1, OVOS2P, OXA1L, OXA1L-DT, OXCT1, OXLD1, OXNAD1, OXR1, OXSM, OXSR1, P2RX2, P2RX4, P2RX5, P2RX6, P2RY2, P2RY8, P3H1, P3H2-AS1, P3H3, P3H4,
P4HA1, P4HA2, P4HA3, P4HB, PA2G4, PAAF1, PABIR2, PABIR3, PABPC1, PABPC1L, PABPC4, PABPN1, PACRG, PACRG-AS1, PACRG-AS3, PACRGL, PACS1, PACS2, PACSIN2, PACSIN3, PADI1, PADI2, PAF1, PAFAH1B1, PAFAH1B2,
PAFAH1B2P2, PAFAH1B3, PAFAH2, PAG1, PAGR1, PAH, PAICS, PAIP1, PAIP2, PAIP2B, PAK1, PAK1IP1, PAK2, PAK3, PAK4, PAK5, PALB2, PALD1, PALLD, PALM, PALM2, PALM2AKAP2, PALM3, PALS1, PALS2,
PAM, PAM16, PAMR1, PAN3, PANK1, PANK1-AS1, PANK2, PANK3, PANK4, PANO1, PANX1, PANX2, PAOX, PAPLN, PAPOLA, PAPOLG, PAPSS1, PAPSS2, PAQR3, PAQR4, PAQR5, PAQR5-DT, PAQR8, PARAIL, PARD3,
PARD3B, PARD6A, PARD6B, PARD6G, PARG, PARGP1, PARK7, PARL, PARN, PARP1, PARP10, PARP11, PARP12, PARP14, PARP16, PARP2, PARP3, PARP4, PARP6, PARPBP, PARS2, PART1, PARVB, PARVG, PASK,
PATL1, PATL1-DT, PATL2, PATZ1, PAWR, PAX8, PAX8-AS1, PAX9, PAXBP1, PAXBP1-AS1, PAXIP1, PAXIP1-DT, PBK, PBLD, PBRM1, PBX1, PBX2, PBX3, PBX4, PC, PCAT7, PCBD2, PCBP1, PCBP1-AS1, PCBP2,
PCBP3, PCBP4, PCCA, PCDH1, PCDH17, PCDH19, PCDH8, PCDH9, PCDHAC1, PCDHGC3, PCDHGC4, PCED1A, PCF11, PCGF1, PCGF2, PCGF3, PCGF3-AS1, PCGF5, PCID2, PCIF1, PCK2, PCLAF, PCLO, PCM1, PCMTD1,
PCNA, PCNP, PCNT, PCNX1, PCNX3, PCNX4, PCNX4-DT, PCOLCE, PCOLCE-AS1, PCOLCE2, PCOTH, PCSK1, PCSK1N, PCSK2, PCSK4, PCSK5, PCSK7, PCSK9, PCTP, PCYOX1, PCYT1A, PCYT2, PDAP1, PDCD1, PDCD10,
PDCD11, PDCD2, PDCD2L, PDCD4, PDCD5, PDCD6, PDCD6IP, PDCD7, PDCL, PDCL3, PDE11A, PDE1C, PDE2A, PDE3A, PDE3B, PDE4A, PDE4C, PDE4D, PDE4D-AS1, PDE4DIP, PDE5A, PDE6B, PDE6D, PDE8A, PDE9A,
PDF, PDGFA, PDGFA-DT, PDGFB, PDGFC, PDGFRB, PDGFRL, PDHA1, PDHB, PDHX, PDIA3, PDIA4, PDIA6, PDIK1L, PDK1, PDK2, PDK3, PDK4, PDLIM2, PDLIM3, PDLIM4, PDLIM5, PDLIM7, PDP1, PDP2,
PDPK1, PDPR, PDPR2P, PDRG1, PDS5A, PDS5B, PDSS1, PDSS2, PDXDC1, PDXDC2P, PDXDC2P-NPIPB14P, PDXK, PDXP, PDXP-DT, PDYN-AS1, PDZD11, PDZD2, PDZD7, PDZD8, PDZD9, PEA15, PEAK1, PEAK3, PEAR1, PEBP1,
PEBP4, PECR, PEDS1, PEDS1-UBE2V1, PEF1, PEG10, PELATON, PELI1, PELI2, PELI3, PELO, PELP1, PELP1-DT, PEMT, PEPD, PER1, PER2, PER3, PES1, PET100, PET117, PEX1, PEX10, PEX11A, PEX11B,
PEX11G, PEX13, PEX14, PEX16, PEX19, PEX3, PEX5, PEX6, PFAS, PFDN2, PFDN4, PFDN4P1, PFDN5, PFDN6, PFKFB2, PFKFB3, PFKFB3-AS1, PFKFB4, PFKL, PFKM, PFKP, PFN1, PFN2, PGAM1, PGAM2,
PGAM5, PGAP1, PGAP2, PGAP3, PGAP6, PGBD1, PGBD2, PGBD5, PGD, PGF, PGGHG, PGGT1B, PGK1, PGLS, PGLS-DT, PGM1, PGM2, PGM2L1, PGM3, PGM5, PGM5P2, PGM5P3-AS1, PGP, PGPEP1, PGRMC1,
PGRMC2, PGS1, PHACTR4, PHAF1, PHAX, PHB1, PHB2, PHC1, PHC2, PHC3, PHETA1, PHF1, PHF10, PHF12, PHF13, PHF14, PHF19, PHF2, PHF20, PHF21A, PHF23, PHF24, PHF3, PHF5A, PHF7,
PHF8, PHGDH, PHIP, PHKA1, PHKA2, PHKB, PHLDA1, PHLDA1-AS1, PHLDA2, PHLDA3, PHLDB1, PHLDB2, PHLDB3, PHLPP1, PHLPP2, PHOSPHO1, PHOSPHO2, PHPT1, PHRF1, PHTF2, PHYH, PHYHIPL, PHYKPL, PI16, PI4K2A,
PI4K2B, PI4KA, PI4KAP1, PI4KB, PIAS2, PIAS3, PIAS4, PIBF1, PICALM, PICART1, PID1, PIDD1, PIERCE1, PIEZO1, PIF1, PIGA, PIGB, PIGBOS1, PIGC, PIGG, PIGH, PIGK, PIGL, PIGM, PIGN,
PIGO, PIGO-AS1, PIGP, PIGQ, PIGS, PIGT, PIGU, PIGV, PIGW, PIGX, PIGZ, PIH1D1, PIH1D2, PIK3AP1, PIK3C2A, PIK3C2B, PIK3CA, PIK3CA-DT, PIK3CD, PIK3CD-AS2, PIK3IP1, PIK3R1, PIK3R2, PIK3R3, PIK3R4,
PIK3R5, PIK3R5-DT, PIKFYVE, PIM1, PIM2, PIM3, PIMREG, PIN1, PIN1-DT, PIN4, PINK1, PINX1, PIP4K2A, PIP4K2B, PIP4K2C, PIP4P1, PIP4P2, PIP5K1B, PIP5K1C, PIP5KL1, PIPOX, PISD, PITHD1, PITPNA, PITPNA-AS1,
PITPNB, PITPNC1, PITPNM1, PITPNM2, PITRM1, PITX1, PITX3, PIWIL4, PIWIL4-AS1, PJA1, PJA2, PJVK, PKD1, PKD1-AS1, PKD1L1, PKD1P6, PKD2, PKDCC, PKHD1L1, PKIB, PKIG, PKLR, PKM, PKMYT1, PKN1,
PKN2, PKN3, PKNOX1, PKNOX2, PKNOX2-DT, PKP1, PKP2, PKP3, PKP4, PLA2G12A, PLA2G12B, PLA2G15, PLA2G4C, PLA2G4E-AS1, PLA2G4F, PLA2G6, PLAA, PLAAT1, PLAC8, PLAG1, PLAGL2, PLAT, PLAU, PLAUR, PLBD2,
PLCB2, PLCB3, PLCB4, PLCD1, PLCD3, PLCG1, PLCG1-AS1, PLCH1, PLCH2, PLCL1, PLCXD1, PLCXD2, PLCXD3, PLD1, PLD2, PLD3, PLD5, PLD6, PLEC, PLEKHA1, PLEKHA2, PLEKHA3, PLEKHA4, PLEKHA5, PLEKHA6,
PLEKHA7, PLEKHA8, PLEKHA8P1, PLEKHB1, PLEKHB2, PLEKHF1, PLEKHF2, PLEKHG1, PLEKHG2, PLEKHG5, PLEKHG6, PLEKHH1, PLEKHH2, PLEKHH3, PLEKHJ1, PLEKHM1P1, PLEKHM3, PLEKHN1, PLEKHO1, PLEKHO2, PLGRKT, PLIN2, PLIN3, PLIN5, PLK1,
PLK2, PLK3, PLK4, PLLP, PLOD1, PLOD2, PLOD3, PLP1, PLP2, PLPBP, PLPP1, PLPP2, PLPP3, PLPP4, PLPP5, PLPP6, PLPPR1, PLPPR2, PLS1, PLS3, PLSCR1, PLSCR3, PLSCR4, PLTP, PLXDC1,
PLXNA2, PLXNA3, PLXNB1, PLXNB2, PLXNB3, PLXNC1, PLXND1, PM20D2, PMEL, PMEPA1, PML, PMM1, PMP22, PMPCA, PMPCB, PMS1, PMS2, PMS2P3, PMS2P4, PMS2P7, PMVK, PNCK, PNISR, PNKD, PNKP,
PNMA1, PNMA2, PNMA8B, PNO1, PNP, PNPLA1, PNPLA2, PNPLA3, PNPLA6, PNPLA7, PNPLA8, PNPO, PNPT1, PNRC1, PNRC1-DT, PNRC2, POC1A, POC1B-GALNT4, POC5, PODN, PODXL, PODXL2, POFUT1, POFUT2, POFUT3,
POFUT4, POGK, POGLUT3, POGZ, POLA1, POLA2, POLB, POLD1, POLD2, POLD3, POLD4, POLDIP2, POLDIP3, POLE, POLE2, POLE3, POLE4, POLG, POLG-DT, POLG2, POLH, POLI, POLK, POLL, POLM,
POLN, POLQ, POLR1A, POLR1B, POLR1C, POLR1E, POLR1F, POLR1G, POLR1H, POLR1HASP, POLR2B, POLR2C, POLR2D, POLR2F, POLR2F-AS1, POLR2G, POLR2H, POLR2I, POLR2J, POLR2J3-UPK3BL2, POLR2J4, POLR2K, POLR2L, POLR2M, POLR3A,
POLR3B, POLR3C, POLR3D, POLR3E, POLR3F, POLR3G, POLR3GL, POLR3H, POLR3K, POLRMT, POM121, POM121C, POMGNT1, POMP, POMT1, POMT2, PON2, POP1, POP4, POP5, POP7, POPDC1, POPDC1-AS1, POR, PORCN,
PORCN-DT, POT1, POTEF, POU2F1, POU2F2, POU2F3, POU3F1, POU3F2, POU3F4, POU4F1, POU6F1, PPA1, PPA2, PPAN, PPARA, PPARD, PPARG, PPARGC1A, PPARGC1B, PPAT, PPCDC, PPCS, PPDPF, PPEF1, PPFIA1,
PPFIA3, PPFIA4, PPFIBP1, PPFIBP2, PPHLN1, PPIA, PPIB, PPIC, PPID, PPIE, PPIEL, PPIF, PPIG, PPIH, PPIL1, PPIL3, PPIL4, PPIL6, PPIP5K2, PPL, PPM1A, PPM1B, PPM1D, PPM1F, PPM1G,
PPM1H, PPM1J, PPM1K, PPM1K-DT, PPM1L, PPM1M, PPM1N, PPME1, PPOX, PPP1CA, PPP1CB, PPP1CC, PPP1R10, PPP1R11, PPP1R12A, PPP1R12A-AS1, PPP1R12B, PPP1R12C, PPP1R13B, PPP1R13B-DT, PPP1R13L, PPP1R14B, PPP1R14B-AS1, PPP1R14C, PPP1R15A,
PPP1R15B, PPP1R16A, PPP1R18, PPP1R2, PPP1R21, PPP1R26, PPP1R26-AS1, PPP1R35, PPP1R36, PPP1R37, PPP1R3C, PPP1R3D, PPP1R3E, PPP1R3F, PPP1R3G, PPP1R42, PPP1R7, PPP1R8, PPP1R9A, PPP1R9B, PPP2CA, PPP2CB, PPP2R1A, PPP2R1B, PPP2R2A,
PPP2R2B, PPP2R2D, PPP2R3A, PPP2R3B, PPP2R3C, PPP2R5A, PPP2R5B, PPP2R5C, PPP2R5D, PPP2R5E, PPP3CA, PPP3CA-DT, PPP3CB, PPP3CB-AS1, PPP3CC, PPP3R1, PPP4R1, PPP4R2, PPP4R3A, PPP4R3B, PPP4R3B-DT, PPP4R4, PPP5D1P, PPP6C, PPP6R1,
PPP6R2, PPP6R3, PPRC1, PPT1, PPT2, PPT2-EGFL8, PPTC7, PQBP1, PRADC1, PRAF2, PRAG1, PRAM1, PRANCR, PRAP1, PRCC, PRCD, PRCP, PRDM1, PRDM10, PRDM10-DT, PRDM11, PRDM15, PRDM2, PRDM4, PRDM8,
PRDX1, PRDX2, PRDX3, PRDX5, PRDX6, PREB, PRECSIT, PRELID1, PRELID2, PRELID3A, PRELID3B, PREP, PREPL, PREX1, PRH1, PRH1-PRR4, PRICKLE1, PRICKLE2, PRICKLE3, PRIM2, PRIMA1, PRIMPOL, PRKAA1, PRKAA2, PRKAB1,
PRKAB1-AS1, PRKAB2, PRKACA, PRKACB, PRKAG1, PRKAG2, PRKAR1A, PRKAR1B, PRKAR2A, PRKAR2A-AS1, PRKAR2B, PRKCA, PRKCD, PRKCE, PRKCG, PRKCH, PRKCI, PRKCQ, PRKCQ-AS1, PRKCSH, PRKCZ, PRKCZ-DT, PRKD1, PRKD2, PRKD3,
PRKD3-DT, PRKDC, PRKG1-AS1, PRKN, PRKRA, PRKRIP1, PRKX, PRLHR, PRLR, PRMT1, PRMT2IP, PRMT3, PRMT5, PRMT5-DT, PRMT6, PRMT7, PRMT9, PRNP, PRO1804, PROC, PROCA1, PROCR, PRODHLP, PRORP, PRORSD1P,
PROSER1, PROSER2-AS1, PROSER3, PROX1, PROX1-AS1, PRP4K, PRPF18, PRPF19, PRPF3, PRPF31, PRPF38A, PRPF38B, PRPF39, PRPF39-DT, PRPF4, PRPF40A, PRPF40B, PRPF6, PRPF8, PRPS2, PRPSAP1, PRPSAP2, PRR11, PRR13, PRR14,
PRR14L, PRR29, PRR3, PRR4, PRR5, PRR5-ARHGAP8, PRR5L, PRR7, PRRC1, PRRC2A, PRRC2B, PRRC2C, PRRG1, PRRG2, PRRT1, PRRT1B, PRRT2, PRRT3, PRRT3-AS1, PRRX2, PRSS22, PRSS23, PRSS27, PRSS35, PRSS56,
PRSS8, PRTG, PRUNE1, PRUNE2, PRXL2A, PRXL2B, PRXL2C, PSAP, PSAPL1, PSAT1, PSCA, PSD, PSD3, PSEN1, PSEN2, PSENEN, PSIP1, PSKH1, PSKH2, PSMA1, PSMA2, PSMA3-AS1, PSMA5, PSMA6, PSMA7,
PSMB1, PSMB10, PSMB2, PSMB3, PSMB4, PSMB5, PSMB6, PSMB7, PSMB8, PSMB8-AS1, PSMB9, PSMC1, PSMC2, PSMC3, PSMC3IP, PSMC4, PSMC5, PSMC6, PSMD1, PSMD10, PSMD11, PSMD12, PSMD13, PSMD14, PSMD14-DT,
PSMD2, PSMD3, PSMD4, PSMD5, PSMD6, PSMD7, PSMD7-DT, PSMD8, PSMD9, PSME1, PSME2, PSME3, PSME3IP1, PSME4, PSMF1, PSMG1, PSMG2, PSMG3, PSMG3-AS1, PSMG4, PSORS1C1, PSPC1, PSPH, PSRC1, PSTK,
PSTPIP1, PSTPIP2, PTAR1, PTBP1, PTBP2, PTBP3, PTCD1, PTCD2, PTCD3, PTCH1, PTCH2, PTDSS1, PTDSS2, PTEN, PTENP1, PTENP1-AS, PTER, PTGDS, PTGER2, PTGER3, PTGER4, PTGES, PTGES2, PTGES2-DT, PTGES3,
PTGES3L, PTGES3L-AARSD1, PTGIS, PTGR2, PTGR3, PTH1R, PTH2, PTHLH, PTK2, PTK2B, PTK6, PTK7, PTMA, PTMS, PTOV1, PTOV1-AS1, PTP4A1, PTP4A2, PTPA, PTPMT1, PTPN1, PTPN11, PTPN12, PTPN13, PTPN14,
PTPN18, PTPN2, PTPN21, PTPN23, PTPN23-DT, PTPN3, PTPN4, PTPN6, PTPN9, PTPRA, PTPRD, PTPRD-DT, PTPRE, PTPRF, PTPRG, PTPRG-AS1, PTPRH, PTPRJ, PTPRK, PTPRN, PTPRN2, PTPRO, PTPRS, PTPRU, PTPRZ1,
PTRH1, PTRH2, PTRHD1, PTTG1, PTTG1IP, PTX3, PUF60, PUM1, PUM2, PUM3, PURA, PURB, PURG, PURPL, PUS1, PUS10, PUS7, PUS7L, PUSL1, PVT1, PWP1, PWP2, PWWP2A, PWWP2B, PWWP3A,
PWWP3B, PXDC1, PXK, PXMP2, PXMP4, PXN, PXN-AS1, PXT1, PYCR1, PYCR2, PYCR3, PYGB, PYGL, PYGM, PYGO1, PYM1, PYROXD1, PYURF, PZP, QARS1, QDPR, QKI, QNG1, QPCTL, QPRT,
QRFPR, QRICH1, QRSL1, QSER1, QSOX1, QSOX2, QTGAL, QTMAN, QTRT1, QTRT2, R3HCC1, R3HCC1L, R3HDM1, R3HDM2-DT, R3HDM4, RAB10, RAB11A, RAB11B-AS1, RAB11FIP1, RAB11FIP2, RAB11FIP3, RAB11FIP4, RAB11FIP5, RAB12, RAB13,
RAB14, RAB15, RAB17, RAB17-DT, RAB18, RAB1A, RAB1B, RAB20, RAB21, RAB22A, RAB23, RAB24, RAB25, RAB26, RAB27A, RAB27B, RAB28, RAB29, RAB2A, RAB2B, RAB31, RAB32, RAB33A, RAB33B, RAB33B-AS1,
RAB34, RAB35, RAB35-AS1, RAB36, RAB37, RAB39B, RAB3A, RAB3B, RAB3C, RAB3D, RAB3GAP1, RAB3GAP2, RAB3IL1, RAB3IP, RAB3IP-DT, RAB40C, RAB42, RAB43, RAB4A, RAB4A-AS1, RAB4B, RAB5A, RAB5B, RAB5IF, RAB6A,
RAB6B, RAB7A, RAB8A, RAB8B, RAB9B, RABAC1, RABEP1, RABEP2, RABEPK, RABGAP1, RABGAP1L, RABGAP1L-DT, RABGEF1, RABGGTA, RABGGTB, RABIF, RABL2A, RABL2B, RABL3, RABL6, RAC1, RAC3, RACGAP1, RACK1, RAD1,
RAD17, RAD18, RAD21, RAD21-AS1, RAD21L1, RAD23A, RAD23B, RAD50, RAD51, RAD51-AS1, RAD51AP1, RAD51AP2, RAD51B, RAD51C, RAD51D, RAD52, RAD54L, RAD9A, RAD9B, RADIL, RADX, RAE1, RAET1G, RAET1K, RAF1,
RAG1, RAI1, RAI14, RALA, RALB, RALBP1, RALGAPA1, RALGAPA2, RALGDS, RALGPS1, RALY, RAMP2, RAMP2-AS1, RAMP3, RAN, RANBP1, RANBP10, RANBP17, RANBP2, RANBP3, RANBP3-DT, RANBP6, RANBP9, RANGAP1, RANGRF,
RAP1A, RAP1B, RAP1GAP, RAP1GDS1, RAP2A, RAP2B, RAP2C, RAP2C-AS1, RAPGEF1, RAPGEF2, RAPGEF3, RAPGEF4, RAPGEF5, RAPGEFL1, RAPH1, RARA, RARG, RARRES2, RARS1, RARS2, RASA1, RASA3, RASA4B, RASAL1, RASAL2,
RASAL2-AS1, RASAL3, RASD1, RASD2, RASGEF1A, RASGEF1B, RASGRF1, RASGRF2, RASGRP2, RASGRP3, RASGRP4, RASIP1, RASL10B, RASL11A, RASL11B, RASSF1, RASSF1-AS1, RASSF10, RASSF2, RASSF3, RASSF3-AS1, RASSF4, RASSF5, RASSF7, RASSF8-AS1,
RAVER1, RAVER2, RB1, RB1-DT, RB1CC1, RBAK, RBAK-RBAKDN, RBAKDN, RBBP4, RBBP5, RBBP6, RBBP7, RBBP8, RBCK1, RBFA, RBFOX2, RBFOX3, RBIS, RBKS, RBL1, RBL2, RBM10, RBM11, RBM12, RBM14,
RBM14-RBM4, RBM15, RBM15-AS1, RBM15B, RBM17, RBM18, RBM19, RBM20, RBM22, RBM23, RBM25, RBM26, RBM26-AS1, RBM27, RBM27-POU4F3, RBM28, RBM3, RBM33, RBM33-DT, RBM34, RBM38, RBM39, RBM4, RBM42, RBM45,
RBM48, RBM4B, RBM5, RBM6, RBM7, RBM8A, RBMS1, RBMX, RBMXL1, RBP7, RBPJ, RBPMS2, RBSN, RBX1, RC3H1, RC3H1-DT, RCAN1, RCAN2, RCAN2-DT, RCAN3, RCBTB2, RCC1, RCC1L, RCC2, RCC2-AS1,
RCCD1, RCE1, RCHY1, RCL1, RCN1, RCN2, RCN3, RCOR1, RCOR2, RCOR3, RDH10, RDH10-AS1, RDH11, RDH13, RDH14, RDH5, RDM1, RDM1P5, RDX, REC8, RECK, RECQL, RECQL4, RECQL5, REEP4,
REEP5, REEP6, REG4, REL, REL-DT, RELA, RELB, RELCH, RELL1, RELL2, RELT, REM2, RENBP, REPIN1, REPS1, REPS2, RER1, RERE, RESF1, RESP18, REST, RETREG1, RETREG2, RETREG3, RETSAT,
REV1, REV3L, REX1BD, REXO2, REXO4, REXO5, RF02164, RFC1, RFC2, RFC3, RFC4, RFC5, RFESD, RFFL, RFK, RFNG, RFPL2, RFT1, RFTN1, RFTN2, RFWD3, RFX1, RFX2, RFX3, RFX4,
RFX5, RFX5-AS1, RFX7, RFXANK, RFXAP, RGCC, RGL1, RGL2, RGMA, RGMB, RGMB-AS1, RGR, RGS12, RGS14, RGS16, RGS17, RGS19, RGS2, RGS20, RGS22, RGS3, RGS5, RGS7, RGS8, RGS9,
RGS9BP, RHBDD2, RHBDD3, RHBDF1, RHBDF2, RHBDL1, RHBDL3, RHBG, RHCE, RHCG, RHEB, RHEBL1, RHEX, RHNO1, RHOA, RHOB, RHOBTB1, RHOBTB2, RHOBTB3, RHOC, RHOD, RHOF, RHOG, RHOJ, RHOQ,
RHOT1, RHOT2, RHOV, RHPN1, RHPN1-AS1, RHPN2, RIBC1, RIC1, RIC8A, RIC8B, RICTOR, RIDA, RIF1, RIGI, RIIAD1, RILP, RILPL1, RILPL2, RIMKLA, RIMKLB, RIMOC1, RIMS1, RIMS2, RIMS3, RIMS4,
RIN1, RIN2, RING1, RINL, RINT1, RIOK1, RIOK2, RIOK3, RIOX1, RIOX2, RIPK1, RIPK2, RIPK4, RIPOR1, RIPOR2, RIPPLY3, RIT1, RITA1, RLF, RLIG1, RLIM, RMC1, RMDN1, RMDN2, RMDN3,
RMI1, RMI2, RMND1, RMND5A, RMND5B, RMP24, RMP64, RMRP, RN7SK, RN7SKP114, RN7SKP175, RN7SKP276, RN7SKP92, RN7SL1, RN7SL178P, RN7SL2, RN7SL346P, RN7SL473P, RN7SL484P, RN7SL521P, RN7SL525P, RN7SL556P, RN7SL653P, RN7SL688P, RN7SL736P,
RN7SL774P, RN7SL832P, RNA5S12, RNA5S17, RNA5SP122, RNA5SP146, RNA5SP152, RNA5SP155, RNA5SP18, RNA5SP21, RNA5SP242, RNA5SP243, RNA5SP283, RNA5SP324, RNA5SP442, RNA5SP60, RNA5SP71, RNA5SP82, RNA5SP89, RNASE11, RNASE4, RNASEH1, RNASEH1-DT, RNASEH2A, RNASEH2B,
RNASEH2C, RNASEK, RNASEK-C17orf49, RNASET2, RND1, RND2, RND3, RNF10, RNF103, RNF103-CHMP3, RNF11, RNF111, RNF113A, RNF114, RNF115, RNF121, RNF122, RNF123, RNF126, RNF13, RNF130, RNF138, RNF139, RNF139-DT, RNF14,
RNF141, RNF144A, RNF145, RNF146, RNF149, RNF152, RNF157, RNF157-AS1, RNF166, RNF167, RNF168, RNF169, RNF170, RNF180, RNF185, RNF187, RNF19A, RNF19B, RNF2, RNF207, RNF213, RNF213-AS1, RNF214, RNF215, RNF216,
RNF216P1, RNF217, RNF220, RNF224, RNF225, RNF227, RNF24, RNF25, RNF26, RNF31, RNF32, RNF32-DT, RNF34, RNF38, RNF40, RNF41, RNF43, RNF44, RNF5, RNF6, RNF7, RNFT1, RNFT1-DT, RNFT2, RNGTT,
RNH1, RNMT, RNPC3, RNPC3-DT, RNPEP, RNPEPL1, RNPS1, RNU1-1, RNU1-103P, RNU1-125P, RNU1-154P, RNU1-38P, RNU1-6P, RNU11, RNU12, RNU2-17P, RNU2-2, RNU2-23P, RNU2-37P, RNU2-4P, RNU4-1, RNU4-2, RNU4-41P, RNU4-76P, RNU4ATAC,
RNU5A-1, RNU5A-8P, RNU5B-1, RNU5D-1, RNU5E-1, RNU5E-4P, RNU5F-1, RNU5F-8P, RNU6-1, RNU6-1160P, RNU6-1276P, RNU6-193P, RNU6-2, RNU6-237P, RNU6-269P, RNU6-430P, RNU6-431P, RNU6-554P, RNU6-563P, RNU6-599P, RNU6-7, RNU6-728P, RNU6-752P, RNU6-786P, RNU6-819P,
RNU6-883P, RNU6-9, RNU6-927P, RNU6-993P, RNU6ATAC, RNU7-1, RNU7-27P, RNU7-95P, RNVU1-14, RNVU1-15, RNVU1-19, RNVU1-2, RNVU1-27, RNVU1-28, RNVU1-31, RNVU1-4, RNY3, RO60, ROBO1, ROBO3, ROCK1, ROCK1P1, ROCK2, ROGDI, ROM1,
ROMO1, ROPN1L, ROR2, RORA, RORA-AS1, RORC, ROSSALIND, RP2, RP9, RP9P, RPA1, RPA2, RPA3, RPAIN, RPAP1, RPAP2, RPAP3, RPE, RPE65, RPF1, RPF2, RPGRIP1, RPGRIP1L, RPH3A, RPH3AL,
RPIA, RPL10, RPL10A, RPL10P15, RPL11, RPL12, RPL13, RPL13A, RPL13P5, RPL14, RPL15, RPL18, RPL18A, RPL19, RPL21, RPL21P122, RPL21P19, RPL21P25, RPL21P43, RPL22, RPL22L1, RPL23, RPL23A, RPL23AP5, RPL23AP7,
RPL23AP79, RPL23AP8, RPL23AP82, RPL23P6, RPL24, RPL26, RPL26L1, RPL26L1-AS1, RPL26P8, RPL27, RPL27A, RPL28, RPL29, RPL3, RPL30, RPL31, RPL31P63, RPL32, RPL32P27, RPL32P3, RPL34, RPL34-DT, RPL35, RPL36, RPL36A,
RPL36A-HNRNPH2, RPL36AL, RPL37, RPL37A, RPL37A-DT, RPL37AP6, RPL38, RPL39L, RPL4, RPL41, RPL5, RPL6, RPL6P23, RPL7, RPL7A, RPL7L1, RPL7L1P9, RPL7P3, RPL8, RPL9, RPLP0, RPLP1, RPN1, RPN2, RPP14,
RPP21, RPP25, RPP25L, RPP30, RPP38, RPP40, RPPH1, RPRD1A, RPRD1B, RPRD2, RPRM, RPRML, RPS10, RPS10-NUDT3, RPS11, RPS11P5, RPS12, RPS13, RPS14, RPS15, RPS15A, RPS16, RPS17, RPS18, RPS19,
RPS19BP1, RPS2, RPS20, RPS20P29, RPS20P33, RPS21, RPS21-DT, RPS23, RPS24, RPS25, RPS26, RPS27, RPS27A, RPS27L, RPS27P30, RPS28, RPS29, RPS3, RPS3A, RPS4X, RPS4XP16, RPS4Y1, RPS5, RPS5P5, RPS6,
RPS6KA1, RPS6KA2, RPS6KA3, RPS6KA4, RPS6KA5, RPS6KA6, RPS6KB1, RPS6KB2, RPS6KC1, RPS7, RPS8, RPS9, RPSA, RPSAP31, RPSAP65, RPTOR, RPUSD1, RPUSD3, RPUSD4, RRAD, RRAGA, RRAGB, RRAGC, RRAGC-DT, RRAS,
RRAS2, RRBP1, RRM1, RRM2, RRM2B, RRN3, RRN3P1, RRP1, RRP12, RRP15, RRP1B, RRP36, RRP7A, RRP7BP, RRP8, RRP9, RRS1, RRS1-DT, RSAD1, RSBN1, RSBN1L, RSF1, RSL1D1, RSPH1, RSPH1-DT,
RSPH14, RSPH3, RSPH9, RSPRY1, RSRC1, RSRC2, RSRP1, RSU1, RTBDN, RTBDN-AS1, RTEL1, RTF1, RTF2, RTKN, RTKN2, RTL10, RTL6, RTL8A, RTL8B, RTL8C, RTN2, RTN3, RTN4, RTN4IP1, RTN4R,
RTN4RL1, RTP5, RTRAF, RTTN, RUBCN, RUBCNL, RUFY1, RUFY2, RUFY3, RUFY4, RUMY1, RUMY2, RUMY4, RUNDC1, RUNDC3A, RUNX2, RUSC1, RUSC1-AS1, RUSC2, RUSF1, RUSF1-DT, RUVBL1, RUVBL1-AS1, RUVBL2, RWDD1,
RWDD2A, RWDD2B, RWDD3, RWDD3-DT, RXFP3, RXFP4, RXRA, RXRB, RXYLT1, RYK, RYR1, S100A1, S100A10, S100A11, S100A13, S100A14, S100A16, S100A2, S100A4, S100B, S100P, S100PBP, S1PR1, S1PR2, S1PR3,
S1PR5, SAAL1, SAC3D1, SACK1D, SACK1E, SACK1G, SACM1L, SACS, SAE1, SAFB, SAFB2, SALL1, SALL2, SALL3, SAMD10, SAMD11, SAMD12, SAMD13, SAMD14, SAMD3, SAMD4A, SAMD4B, SAMD5, SAMD8, SAMHD1,
SAMM50, SAMMSON, SAMTOR, SANBR, SAP130, SAP18, SAP30, SAP30-DT, SAP30BP, SAP30L, SAP30L-AS1, SAPCD1, SAPCD2, SAR1A, SAR1B, SARAF, SARDH, SARM1, SARNP, SARS1, SARS2, SART1, SASS6, SAT1, SAT1-DT,
SAT2, SATB1, SATB2, SATB2-AS1, SAV1, SAXO1, SAXO2, SAXO3, SAXO5, SAXO6, SBDS, SBDSP1, SBF1, SBF2-AS1, SBK1, SBK2, SBNO1, SBNO1-AS1, SBNO2, SC5D, SCAANT1, SCAF1, SCAF11, SCAF4, SCAF8,
SCAI, SCAMP1, SCAMP1-AS1, SCAMP2, SCAMP3, SCAMP4, SCAMP5, SCAND1, SCAND3, SCAND3-AS1, SCAP, SCAPER, SCARB1, SCARB2, SCARF2, SCARNA16, SCARNA17, SCARNA2, SCCPDH, SCD, SCFD1, SCFD2, SCG3, SCGN, SCIRT,
SCLY, SCMH1, SCMH1-DT, SCML1, SCML2, SCN1B, SCN3B, SCN4A, SCN4B, SCN5A, SCN9A, SCNN1D, SCNN1G, SCO1, SCO2, SCOC, SCP2, SCPEP1, SCRIB, SCRN1, SCRN2, SCRN3, SCRT1, SCRT2, SCTR-AS1,
SCUBE2, SCYL1, SCYL2, SDAD1, SDAD1P1, SDC1, SDC3, SDC4, SDCBP, SDCBP2, SDCBP2-AS1, SDCCAG8, SDE2, SDF2, SDF2L1, SDF4, SDHA, SDHAF1, SDHAF2, SDHAF3, SDHAF4, SDHAP1, SDHAP2, SDHAP3, SDHAP4,
SDHB, SDHC, SDK1, SDK2, SDR39U1, SDS, SEC11A, SEC11C, SEC13, SEC14L1, SEC14L2, SEC14L3, SEC14L5, SEC16A, SEC1P, SEC22A, SEC22B, SEC22C, SEC23A, SEC23A-AS1, SEC23B, SEC23IP, SEC24B, SEC24B-AS1, SEC24C,
SEC24D, SEC31A, SEC61A1, SEC61A2, SEC61B, SEC61G, SEC61G-DT, SEC62, SEC63, SECISBP2, SECISBP2L, SEH1L, SEL1L2, SEL1L3, SELENBP1, SELENOF, SELENOH, SELENOI, SELENOK, SELENOM, SELENON, SELENOOLP, SELENOP, SELENOS, SELENOW,
SEM1, SEMA3A, SEMA3B, SEMA3C, SEMA3F, SEMA4A, SEMA4B, SEMA4C, SEMA4D, SEMA4G, SEMA5A, SEMA5B, SEMA6A, SEMA6C, SEMA6D, SENP1, SENP2, SENP3, SENP5, SENP6, SENP7, SENP8, SEPHS1, SEPHS1P6, SEPSECS,
SEPTIN1, SEPTIN10, SEPTIN11, SEPTIN2, SEPTIN2P1, SEPTIN3, SEPTIN5, SEPTIN6, SEPTIN7, SEPTIN7-DT, SEPTIN7P13, SEPTIN7P2, SEPTIN7P9, SEPTIN8, SEPTIN9, SERAC1, SERBP1, SERF2, SERGEF, SERHL, SERHL2, SERINC1, SERINC2, SERINC3, SERINC4,
SERINC5, SERP1, SERPINA1, SERPINA11, SERPINA12, SERPINB1, SERPINB5, SERPINB6, SERPINB8, SERPIND1, SERPINE1, SERPINE2, SERPINF1, SERPINF2, SERPING1, SERPINH1, SERPINI1, SERTAD1, SERTAD2, SERTAD3, SERTAD3-AS1, SESN1, SESN2, SESN3, SESTD1,
SET, SETBP1, SETBP1-DT, SETD1A, SETD2, SETD3, SETD4, SETD5, SETD6, SETD9, SETDB1, SETDB2, SETMAR, SETX, SEZ6, SEZ6L2, SF1, SF3A1, SF3A2, SF3A3, SF3B2, SF3B3, SF3B4, SF3B5, SF3B6,
SFI1, SFMBT1, SFMBT2, SFN, SFPQ, SFR1, SFRP2, SFSWAP, SFT2D1, SFT2D2, SFT2D3, SFTA1P, SFXN1, SFXN2, SFXN3, SFXN4, SGCB, SGCE, SGF29, SGIP1, SGK1, SGK3, SGMS1, SGO1, SGO2,
SGPL1, SGPP1, SGSH, SGSM1, SGSM2, SGSM3, SGTA, SGTB, SH2B1, SH2B2, SH2B3, SH2D3A, SH2D3C, SH2D5, SH2D6, SH2D7, SH3BGR, SH3BGRL, SH3BP1, SH3BP2, SH3BP4, SH3BP5, SH3BP5L, SH3D19, SH3GL1,
SH3GLB1, SH3GLB2, SH3KBP1, SH3PXD2A, SH3PXD2B, SH3RF1, SH3RF3, SH3TC1, SH3YL1, SHANK2, SHARPIN, SHB, SHBG, SHC1, SHC2, SHC3, SHC4, SHCBP1, SHD, SHF, SHFL, SHISA4, SHISA5, SHKBP1, SHLD1,
SHLD2, SHOC2, SHOX2, SHPK, SHPRH, SHQ1, SHROOM1, SHROOM2, SHROOM3, SHTN1, SIAE, SIAH1, SIAH2, SIDT2, SIGIRR, SIGMAR1, SIK2, SIK3, SIKE1, SIL1, SIMC1, SIN3A, SIN3B, SINHCAF, SIPA1,
SIPA1L1, SIPA1L3, SIRAL1, SIRAL2, SIRLNT, SIRPA, SIRT1, SIRT2, SIRT3, SIRT5, SIRT6, SIRT7, SIVA1, SIX1, SIX4, SIX5, SKA1, SKA2, SKAP2, SKI, SKIC2, SKIC8, SKIDA1, SKIL, SKOR1,
SKP1, SKP2, SLAIN1, SLAIN2, SLBP, SLC10A3, SLC10A4, SLC10A6, SLC10A7, SLC11A1, SLC11A2, SLC12A1, SLC12A2, SLC12A2-DT, SLC12A4, SLC12A5, SLC12A5-AS1, SLC12A6, SLC12A7, SLC12A8, SLC12A9, SLC12A9-AS1, SLC13A3, SLC15A4, SLC16A1,
SLC16A10, SLC16A13, SLC16A2, SLC16A3, SLC16A5, SLC16A6, SLC16A8, SLC17A2, SLC17A5, SLC17A7, SLC17A9, SLC19A1, SLC19A3, SLC1A2, SLC1A3, SLC1A4, SLC1A5, SLC20A1, SLC20A2, SLC22A23, SLC22A31, SLC22A4, SLC22A5, SLC23A2, SLC24A1,
SLC25A1, SLC25A10, SLC25A11, SLC25A12, SLC25A13, SLC25A14, SLC25A15, SLC25A16, SLC25A17, SLC25A18, SLC25A19, SLC25A20, SLC25A22, SLC25A23, SLC25A24, SLC25A25, SLC25A26, SLC25A28, SLC25A29, SLC25A3, SLC25A30, SLC25A32, SLC25A33, SLC25A35, SLC25A36,
SLC25A37, SLC25A38, SLC25A39, SLC25A40, SLC25A42, SLC25A43, SLC25A44, SLC25A45, SLC25A5, SLC25A5-AS1, SLC25A51, SLC25A53, SLC25A6, SLC26A11, SLC26A2, SLC26A6, SLC26A7, SLC27A1, SLC27A2, SLC27A3, SLC27A4, SLC27A5, SLC28A2-AS1, SLC29A1, SLC29A2,
SLC29A3, SLC29A4, SLC2A1, SLC2A1-DT, SLC2A13, SLC2A3, SLC2A4, SLC2A4RG, SLC2A6, SLC2A8, SLC2A9-AS1, SLC30A1, SLC30A10, SLC30A3, SLC30A4, SLC30A5, SLC30A6, SLC30A6-DT, SLC30A7, SLC30A9, SLC31A1, SLC31A2, SLC33A1, SLC33A2, SLC35A1,
SLC35A3, SLC35A4, SLC35A5, SLC35B1, SLC35B2, SLC35B3, SLC35C1, SLC35D1, SLC35D2, SLC35D4, SLC35E1, SLC35E2B, SLC35E3, SLC35E4, SLC35F2, SLC35F4, SLC35F5, SLC35F6, SLC35G1, SLC35G2, SLC35H1, SLC36A1, SLC36A2, SLC36A4, SLC37A1,
SLC37A2, SLC37A3, SLC37A4, SLC38A1, SLC38A10, SLC38A12, SLC38A2, SLC38A2-AS1, SLC38A3, SLC38A4, SLC38A4-AS1, SLC38A5, SLC38A6, SLC38A9, SLC39A1, SLC39A11, SLC39A13, SLC39A14, SLC39A3, SLC39A4, SLC39A5, SLC39A6, SLC39A7, SLC39A8, SLC39A9,
SLC3A2, SLC41A1, SLC41A2, SLC41A3, SLC41A3-AS1, SLC43A1, SLC43A2, SLC44A1, SLC44A2, SLC44A3, SLC44A3-AS1, SLC44A4, SLC45A3, SLC45A4, SLC46A1, SLC46A3, SLC48A1, SLC49A4, SLC4A11, SLC4A1AP, SLC4A2, SLC4A3, SLC4A5, SLC4A7, SLC4A8,
SLC4A8-AS1, SLC50A1, SLC51B, SLC52A2, SLC52A3, SLC5A2, SLC5A3, SLC5A4-AS1, SLC5A6, SLC60A2, SLC60A2-DT, SLC61A1, SLC66A1, SLC66A2, SLC66A3, SLC67A1, SLC67A1-AS, SLC67A2, SLC6A12, SLC6A12-AS1, SLC6A15, SLC6A17, SLC6A4, SLC6A6, SLC6A8,
SLC6A9, SLC71A1, SLC71A2, SLC71A3P, SLC75A1, SLC7A1, SLC7A11, SLC7A2, SLC7A5, SLC7A5P1, SLC7A6OS, SLC7A7, SLC7A8, SLC8A2, SLC8B1, SLC9A1, SLC9A2, SLC9A3-OT1, SLC9A5, SLC9A6, SLC9A7, SLC9A8, SLC9B1, SLC9D1, SLCO2A1,
SLCO4A1, SLCO4A1-AS1, SLCO4C1, SLCO5A1, SLCO5A1-AS1, SLF2, SLFN11, SLFN12, SLFN13, SLFNL1, SLIRP, SLIT1, SLITRK3, SLK, SLMAP, SLN, SLPI, SLTM, SLU7, SLX4, SLX4IP, SLX9, SMAD1, SMAD2, SMAD3,
SMAD3-AS1, SMAD4, SMAD5, SMAD6, SMAD7, SMAD9, SMAGP, SMAP1, SMAP2, SMARCA1, SMARCA2, SMARCA4, SMARCA5, SMARCAD1, SMARCAD1-DT, SMARCAL1, SMARCC1, SMARCC2, SMARCD1, SMARCD2, SMARCD3, SMARCE1, SMC1A, SMC2, SMC3,
SMC4, SMC5, SMC6, SMCHD1, SMCO4, SMCR8, SMDT1, SMG1, SMG1P1, SMG1P3, SMG1P5, SMG6, SMG7, SMG7-AS1, SMG8, SMG9, SMIM1, SMIM10, SMIM10L1, SMIM10L2A, SMIM10L2B, SMIM12, SMIM13, SMIM14, SMIM14-DT,
SMIM15, SMIM19, SMIM2-AS1, SMIM20, SMIM22, SMIM26, SMIM29, SMIM29-AS1, SMIM30, SMIM36, SMIM43, SMIM7, SMLR1, SMNDC1, SMO, SMOC1, SMOX, SMPD1, SMPD2, SMPD3, SMPD4, SMPD4BP, SMS, SMTN, SMTNL2

Factor: KLF9 (KLF transcription factor 9)
